Gene list: Human immunodeficiency virus pol protein (gene: pol)
Species: Homo sapiens
Database: Enrichr library Virus-Host PPI P-HIPSTer 2020
Set type: human proteins that interact, or are predicted to interact, with a virus or viral protein
Resource: http://phipster.org/

Genes (245):
SPTAN1, SUMO1, ORC1, PDE4D, HSP90AB1, ERVK-10, H2AC20, H2AC1, KPNA2, ING5, EPRS1, YWHAG, SEC23A, NCOR1, CDK2, HDAC1, SP1, CD8A, CYFIP1, TERF2, ARHGEF4, NDUFA9, ISG15, TARS1, CALM1,
CHERP, SOX2, YWHAH, SIRT1, CDC23, SH3GLB1, PML, SQSTM1, TNNI2, DHX9, AP2A1, TRIM28, YWHAB, MYC, DDI2, HSPA8, FOXB2, SYVN1, FASLG, TRGV3, PSMD1, EP400, FKBP1A, DAAM1, CTTN,
ENO1, YWHAE, PXN, NRIP2, H2AC12, UBC, STAMBP, BRD4, H2AC14, PPP1R2B, PHF1, VARS1, HERV-K104, H2AZ2, B2M, PSMB5, HTT, CYLD, GRK2, FNBP1, VCP, MSN, DDI1, ITCH, ERVK-24,
LIG4, FBXO11, GRAPL, APC, PKM, HERVK_113, LCK, PCNA, ABL1, FMNL1, CCNT1, SRC, GIN1, IRS4, MDM2, PFAS, DIAPH1, FNBP4, H2AC25, H2AC6, FN1, WASF1, THRA, YWHAZ, IGSF8,
CDK12, ILK, IGSF3, LCP2, ARHGEF11, MAX, GAB3, RACGAP1, EZR, FLT3, ERVK-8, CLIP2, SH3RF3, HLA-DMA, KMT2B, CEP350, GAPDH, RAD23B, CUL1, ITGA4, TRIM41, ESR1, FKBP5, SRPK2, PSME3,
H2AX, DOCK1, SGTA, STAT3, LILRB1, RAB1A, SFN, YWHAQ, ERVK-19, PSMD4, GAB1, EVL, CD2AP, HGS, PAICS, STK25, U2AF2, HSPA5, FYB1, VSTM2B, RBM27, TERF1, FKBP15, H2AC7, ESPN,
FKBP11, PSIP1, TBP, RPAP3, PCK1, ZNF526, ARTN, ARHGEF37, HNRNPA0, ERVK-11, UBD, EP300, PEG10, PIK3AP1, GSK3B, KIR3DS1, NCKIPSD, FKBP4, RTL1, ERVK-9, GRB2, RNF31, BRCA1, LILRB2, ARRB2,
SNRPE, MMS19, VCAM1, ATM, CD8B, ERVK-6, ERVK-18, TRIB3, LMTK3, FKBP1B, ACTN1, EGFR, SIN3A, CAND1, HSP90AA1, ENAH, NYNRIN, ELAVL1, CYFIP2, ITSN1, ADRB2, SMAD3, IRS2, DTX1, MEX3C,
TP53, SUMO2, STMN4, NPM1, EPB41L1, TUBA1A, NEDD4L, H2AC18, H2AC11, MPZL1, STAT1, CALR, EIF2AK2, KRABD2, ANTXRL, FLT1, ERVK-21, H2AC4, ASPRV1, TPM4, AHCY, TLN1, THRB, BAG3, GAB2,
PLS3, H2AJ, MPZL3, SCAND3, WAS, H2AC21, BAG6, CTNNB1, HOXD8, ERVK-7, HSPA4, ERVK-25, CDC16, MACF1, ARHGAP17, CSNK2A1, YLPM1, PDCD10, PEX5, APP
